MAP7D1 (Homo sapiens): relations recorded in MSigDB transcription factor motif sets

MAP7D1 has its expression controlled by ETS1; ETS2; JUN; SMAD3; ZIC3.